GO term: DNA N6-methyladenine demethylase activity
Species: Canis lupus familiaris
Database: Gene Ontology annotations
Description: Catalysis of the reaction: 2-oxoglutarate + an N6-methyl-2'-deoxyadenosine in DNA + O2 = a 2'-deoxyadenosine in DNA + CO2 + formaldehyde + succinate.
Identifier: GO:0141131
Synonyms: DNA N(6)-methyladenine demethylase activity
Parent terms: is a 2-oxoglutarate-dependent dioxygenase activity; is a DNA demethylase activity
Aspect: molecular function
Evidence codes: IEA electronic annotation

Genes annotated directly (1):
- ALKBH1 (alkB homolog 1, histone H2A dioxygenase): enables, IEA
